SLC25A38 (Homo sapiens): relations recorded in MSigDB transcription factor motif sets

SLC25A38 has its expression controlled by EGR1; ELK1.